GO term: dendritic branch
Species: Rattus norvegicus
Database: Gene Ontology annotations
Description: A dendrite arising from another dendrite.
Identifier: GO:0044307
Synonyms: dendrite branch
Parent terms: is a dendrite
Aspect: cellular component
Evidence codes: IDA direct assay

Genes annotated directly (7):
- Map1a (microtubule-associated protein 1A): located in, IDA (part of cerebellar neuron; existence overlaps neuron development) PMID:2509111
- Map2 (microtubule-associated protein 2): located in, IDA (part of Purkinje cell; part of cerebellum) PMID:3835499
- Akap9 (A-kinase anchoring protein 9): located in, IDA PMID:10618500
- Dlg4 (discs large MAGUK scaffold protein 4): located in, IDA PMID:20802490
- Grin1 (glutamate ionotropic receptor NMDA type subunit 1): located in, IDA PMID:10618500
- Grin2b (glutamate ionotropic receptor NMDA type subunit 2B): located in, IDA PMID:22442066
- Marcks (myristoylated alanine rich protein kinase C substrate): located in, IDA PMID:2332803
